# PMC6099164 F2

Organism: Homo sapiens
Source: Enrichr library PFOCR Pathways 2023
Set type: genes read from a pathway figure of a published paper
Resource: https://pfocr.wikipathways.org/

Genes (15):
- RUNX1 (RUNX family transcription factor 1)
- SOCS3 (suppressor of cytokine signaling 3)
- IL21 (interleukin 21)
- TAFAZZIN (tafazzin, phospholipid-lysophospholipid transacylase)
- ROCK2 (Rho associated coiled-coil containing protein kinase 2)
- IL21R (interleukin 21 receptor)
- SMAD2 (SMAD family member 2)
- STAT3 (signal transducer and activator of transcription 3)
- TGFA (transforming growth factor alpha)
- IRF4 (interferon regulatory factor 4)
- EOMES (eomesodermin)
- IL2RA (interleukin 2 receptor subunit alpha)
- SMAD4 (SMAD family member 4)
- SMAD3 (SMAD family member 3)
- FOXP3 (forkhead box P3)

Study: PMC6099164
